Gene-disease associations from all sources, text mining included, DisGeNET
Organism: Homo sapiens

Ghosal Hematodiaphyseal Dysplasia: TBXAS1, CYP2S1
Ghost Cell Odontogenic Carcinoma: CTNNB1
Gianotti-Crosti Syndrome: ITPR3, PSMB9, SLC39A4
Giant Axonal Neuropathy, Autosomal Dominant: DCAF8
Giant Cell Granuloma: CCND1, GLB1, SRC, TP63
Giant Cell Lesion of Small Bones: USP6
Giant Cell Tumor of Soft Tissue: H3-3A, H3-3B, ITGAV
Giant Intracranial Aneurysm: NCF1, S100A8, S100A9
Giant Platelet Syndrome with Thrombocytopenia: MYH9
Giant cell angiofibroma: CD6
Giant cell astrocytoma: TSC1, TSC2
Giant cell myocarditis: MAPK14, NPPB
Giant melanosomes in melanocytes: LYST, MITF, GPR143, TYR
Giant platelet disorder: GP1BB
Giant somatosensory evoked potentials: ADRA2B, EPM2A, NHLRC1, SAMD12
Giardia duodenalis Infection: CTSB, TPI1
Gigantiform Cementoma, Familial: ANO5
Gigantism and acromegaly: AIP, GH1, IGF1, GNAS, GPR101
Gillespie syndrome: ITPR1, PAX6, ACTA2, HCCS
Gingival Carcinoma: MIR214
Gingival Diseases: GSTP1, RARRES2, SPG7, TIMP3
Gingival Hyperplasia: FGF7, PDGFB
Gingival Neoplasms: DCC
Gingival cleft: SMAD4, HYLS1, KIF7
Gingival hyperkeratosis: ADAMTS2
Gingivostomatitis: MMP9
Glabellar reflex: GLRB, GM2A, ERLIN2
Glanders and melioidosis: PRMT1, PDE7A, SLC46A1, CYCSP51
Glandular odontogenic cyst: MAML2, PTCH1, PDPN, CRTC1
Glandular papilloma: AKT1, BRAF
Glandular tularemia: TNF
Glanzmann Thrombasthenia, Autosomal Dominant: ITGA2B, ITGB3
Glanzmann Thrombasthenia, Type A: ITGA2B, ITGB3
Glasser's disease: CAV1, NLRP3
Glassy cell carcinoma: CD44, KRT17, DDX53
Glassy cell carcinoma of the cervix: EGFR
Glaucoma 1, Open Angle, G: WDR36
Glaucoma 3, Primary Congenital, D: LTBP2
Glaucoma due to combination of mechanisms: MYOC
Glaucomatous atrophy of optic disc: MYOC
